Organism: Homo sapiens
Source: Alliance of Genome Resources disease annotations
Evidence codes: IAGP association of genotype and phenotype

Associated genes (1):
- AP3D1 (adaptor related protein complex 3 subunit delta 1): implicated, IAGP

Disease: Hermansky-Pudlak syndrome 10
A Hermansky-Pudlak syndrome characterized by infantile onset of immunodeficiency, oculocutaneous albinism, and severe neurologic impairment, including severely delayed global development and intractable seizures that has material basis in homozygous mutation in the AP3D1 gene on chromosome 19p13.
Identifier: DOID:0061300
Synonyms: AP3D1-RELATED CONDITION; HPS10
Parent terms: is a Hermansky-Pudlak syndrome
